D-xylulose reductase activity
Saccharomyces cerevisiae S288C, Gene Ontology annotations

Catalysis of the reaction: NAD+ + xylitol = D-xylulose + H+ + NADH.

Identifier: GO:0046526
Synonyms: xylitol dehydrogenase activity
Parent terms: is a oxidoreductase activity, acting on the CH-OH group of donors, NAD or NADP as acceptor; is a hexitol dehydrogenase activity
Aspect: molecular function
Evidence codes: EXP inferred from experiment; IDA direct assay; IEA electronic annotation; ISS sequence or structural similarity; RCA reviewed computational analysis

Genes annotated directly (3):
- SOR1 (L-iditol 2-dehydrogenase SOR1): enables, EXP PMID:8125328; IEA
- SOR2 (L-iditol 2-dehydrogenase SOR2): enables, IEA; ISS
- XYL2 (D-xylulose reductase XYL2): enables, IDA PMID:10486580; IEA; RCA (part of D-xylose metabolic process; occurs in cytosol; has input xylitol; has input NAD(1-); has output hydron)
